Phenotype: normal meiotic sister chromatid cohesion
Species: Schizosaccharomyces pombe
Database: PomBase single-locus phenotype annotations
Description: A cellular process phenotype in which cohesion between sister chromatids is normal (i.e. indistinguishable from wild type) during meiosis.
Identifier: FYPO:0002094
Synonyms: normal sister chromatid cohesion during meiosis
Parent terms: is a normal meiotic cell cycle process
Child terms with annotated genes: normal meiotic sister chromatid cohesion during meiotic prophase I (4); normal meiotic sister chromatid cohesion at centromere during meiosis I (2); normal meiotic sister chromatid cohesion protection during meiotic anaphase I (1)

Genes whose perturbation gives this phenotype (3):
- meu13 (TBPIP family protein): meu13delta (deletion, microscopy) PMID:11447128
- rec12 (DNA topoisomerase type II (DSB-forming) Rec12/Spo11): rec12delta (deletion, microscopy) PMID:11447128
- sgo1 (shugoshin Sgo1): sgo1delta (deletion, microscopy) PMID:34851403

Further genes annotated to more specific terms (5):
- cds1 (replication checkpoint kinase cds1)
- psm3 (cohesin subunit Psm3)
- rec10 (meiotic recombination protein Rec10)
- rec8 (meiotic cohesin complex kleisin subunit Rec8)
- swi6 (heterochromatin (HP1) family chromodomain protein Swi6)
